# small intestine mucosa

Organism: Mus musculus
Source: TISSUES (Jensen lab), knowledge channel; confidence from 1 to 5
Aspect: BrendaTissueOBO

Genes annotated directly (1):
- Gpa33 (glycoprotein A33 transmembrane): confidence 4, UniProtKB-RC

Identifier: BTO:0001259
Parent terms: is a intestinal mucosa; is a small intestine
